# developmental and epileptic encephalopathy 23

Organism: Mus musculus
Source: Alliance of Genome Resources disease annotations
Evidence codes: IEA electronic annotation

A developmental and epileptic encephalopathy characterized by onset in the first months of life of intractable seizures, severely impaired psychomotor development with poor or absent speech, cortical blindness, and dysmorphic facial features that has material basis in homozygous or compound heterozygous mutation in the DOCK7 gene on chromosome 1p31.

Associated genes (1):
- Dock7 (dedicator of cytokinesis 7): implicated via orthology, IEA based on DOCK7 (Hsa)

Identifier: DOID:0080415
Synonyms: DEE23; early infantile epileptic encephalopathy 23; early-onset epileptic encephalopathy-cortical blindness-intellectual disability-facial dysmorphism syndrome; EIEE23; epilepsy-cortical blindness-intellectual disability-facial dysmorphism syndrome
Parent terms: is a early infantile epileptic encephalopathy; is a autosomal recessive disease; is a developmental and epileptic encephalopathy
